Disease: primary autosomal recessive microcephaly 17
Species: Danio rerio
Database: Alliance of Genome Resources disease annotations
Description: A primary autosomal recessive microcephaly that has material basis in homozygous or compound heterozygous mutation in the CIT gene on chromosome 12q24.
Identifier: DOID:0070288
Synonyms: CIT-RELATED CONDITION; MCPH17
Parent terms: is a autosomal recessive primary microcephaly
Evidence codes: IEA electronic annotation

Associated genes (1):
- cita (citron rho-interacting serine/threonine kinase a): implicated via orthology, IEA based on CIT (Hsa)
